Set: COATED VESICLE
Species: Homo sapiens
Database: Enrichr library COMPARTMENTS Curated 2025
Set type: proteins located in a subcellular compartment
Resource: https://compartments.jensenlab.org/Search

Genes (247):
AAK1, ADRB2, AFTPH, AP1B1, AP1G1, AP1G2, AP1M1, AP1M2, AP1S1, AP1S2, AP1S3, AP2A1, AP2A2, AP2B1, AP2M1, AP2S1, AP4B1, APOB, APOE, APOLD1, ARCN1, AREG, ATP7A, AVPR2, B2M,
BTC, CD207, CD3D, CD4, CD59, CD74, CD9, CEMIP, CFTR, CHRM2, CIDEB, CLBA1, CLINT1, CLTA, CLTB, CLTC, CLTCL1, CLVS1, CLVS2, CNIH1, CNIH2, CNIH3, CNIH4, COL7A1, COPA,
COPB1, COPB2, COPE, COPG1, COPG2, COPZ1, COPZ2, CRACR2A, CTLA4, CTSC, CTSZ, DAB2, DDHD2, DENND1A, DIPK2A, DNAJC5, DNAJC6, DNM2, DVL2, ECE1, ECPAS, EGF, EGFR, ENTHD1, EPGN,
EPN1, EPN2, EPN3, EREG, ERGIC1, ERGIC2, ERGIC3, F5, F8, FCGR1A, FCHO2, FOLR2, FURIN, FZD2, FZD4, FZD5, GAD1, GAD2, GAK, GGA2, GOLGA2, GOPC, GOSR2, GPR107, GRIA1,
HAX1, HBEGF, HIP1, HIP1R, HLA-A, HLA-B, HLA-C, HLA-DPA1, HLA-DQA1, HLA-DQA2, HLA-DQB2, HLA-DRA, HLA-DRB1, HLA-DRB3, HLA-DRB5, HLA-E, HLA-F, HLA-G, HSPA8, HSPD1, IER3IP1, IGF2R, IL7R, INPP5F, KIAA0319,
KLHL12, LDLR, LDLRAP1, LMAN1, LMAN1L, LMAN2, LMAN2L, LMBRD1, LRP2, M6PR, MALL, MCFD2, MYCBPAP, NCALD, NECAP1, NECAP2, NLRP3, NUMB, OCRL, PDCD6, PEF1, PHETA1, PHETA2, PICALM, PIK3C2A,
RAB12, RAB13, RAB14, RAB27B, RAB35, RAB3A, RAB5A, RAB8A, RAB8B, RASSF9, RORA, SAR1A, SAR1B, SCAMP1, SCARB2, SCYL1, SEC13, SEC16A, SEC16B, SEC22B, SEC23A, SEC23B, SEC23IP, SEC24A, SEC24B,
SEC24C, SEC24D, SEC31A, SEC31B, SERPINA1, SFTPA1, SFTPA2, SFTPB, SFTPC, SFTPD, SGIP1, SH3GL2, SLC17A7, SLC18A1, SLC18A2, SLC18A3, SLC28A2, SLC2A4, SLC2A8, SLC30A5, SLC32A1, SNAP91, SNX3, SNX9, SORT1,
SPG21, STEAP2, STON1, STON2, STX17, STX5, STX6, SURF4, SYNRG, SYT1, SYT2, SYT9, TARP, TEPSIN, TEX261, TF, TFRC, TGFA, TGOLN2, TMED1, TMED10, TMED2, TMED3, TMED4, TMED5,
TMED6, TMED7, TMED9, TNK2, TYRP1, UNC13D, USO1, VAMP2, VAMP3, VAMP4, VAMP7, VAMP8, VMA12, VMA22, VPS33B, VPS41, VTI1A, VTI1B, VWF, WNT5A, YIF1A, YIF1B
